Organism: Homo sapiens
Source: DGIdb

Targets (8):
- ABCB1 (ATP binding cassette subfamily B member 1): NCI
- NRG1 (neuregulin 1): NCI
- EIF2AK2 (eukaryotic translation initiation factor 2 alpha kinase 2): NCI
- CSF2 (colony stimulating factor 2): NCI
- TAC1 (tachykinin precursor 1): NCI
- ALOX5AP (arachidonate 5-lipoxygenase activating protein): NCI
- CA2 (carbonic anhydrase 2): NCI
- IL3RA (interleukin 3 receptor subunit alpha): agonist; GuideToPharmacology, NCI

Compound: IL-3
